# combined oxidative phosphorylation deficiency 37

Organism: Rattus norvegicus
Source: Alliance of Genome Resources disease annotations
Evidence codes: IEA electronic annotation

A combined oxidative phosphorylation deficiency characterized by hypotonia, failure to thrive, liver disfunction, and neurodegeneration that has material basis in homozygous or compound heterozygous mutation in MICOS13 on chromosome 19p13.3.

Associated genes (1):
- Micos13 (mitochondrial contact site and cristae organizing system subunit 13): implicated via orthology, IEA based on MICOS13 (Hsa)

Identifier: DOID:0111499
Synonyms: COXPD37; MICOS13-RELATED CONDITION; MITOCHONDRIAL HEPATO-ENCEPHALOPATHY
Parent terms: is a autosomal recessive disease; is a combined oxidative phosphorylation deficiency
